ZNF627 (zinc finger protein 627)
Homo sapiens, ChEA3 tissue library, lung

Content: genes co-expressed with the factor in samples of this tissue

Co-expressed genes (300):
SAMTOR, MRPS30, RBM15, ZSCAN23, ZNF420, ZNF586, KLHL11, DDX20, ZCCHC7, PRPF18, WDR70, INTS4, HNRNPLL, PHF20, KATNA1, SNRNP40, RP11-20I23.3, NPHP3-ACAD11, EXOSC3, PIBF1, RMND1, DUSP11, MARCHF7, DNAAF2, NUP88,
RNGTT, ZNF112, PANK4, ALKBH1, HNRNPC, H4C3, ZNF564, MNAT1, ZNF79, POLR2B, RPS6KB2, LRRC40, ST7L, RLF, RP11-33B1.1, LNP1, PHOSPHO2, NUP43, ZNF786, ZFR, CLPB, ZNF254, AC145212.1, RPF1, BRAP,
ZNF699, CCDC142, CTDSPL2, RP11-474G23.1, PMS2P4, WDR36, OR10AE3P, RRP7BP, PITX3, ZNF214, POMK, CREB1, MKRN2, KIF4B, PTCD3, FAF1, DAP3, RP11-49P4.7, C2orf42, DCP1B, DDX12P, RP11-475E11.9, ATF2, RP1-169K13.3, C14orf119,
LTN1, PMS2, H2BC13, C3orf38, GJB7, ZNF569, ZNF451, ZNF92, PIK3R4, USP39, SRBD1, BORCS5, VAX2, ZNF805, ARMH4, ERCC6L2, ATXN7L2, GLMN, KRABD2, H2BC8, H4C5, RNF2, AF131216.1, EDRF1, H2AC10P,
AC005307.3, FLAD1, TRMT10C, ALG6, ADGRF3, RP11-109L13.5, HBS1L, CALR3, ZFP1, PJA1, FAM117A, MED21, NUP54, SIKE1, RP5-862P8.3, ZBED8L, ANGPTL6, H2BC15, TTC21B, AURKB, CTB-60B18.22, ACTR8, RBM39, ZNF775, ZNF845,
FIP1L1, DCUN1D4, CTD-2139B15.1, GARIN5A, CDC73, ZNF398, ZNF852, SLC39A9, SP3, H2BC7, MECR, FANCB, TRMT11, H3C8, CPNE1, TRIM23, NOP58, BOLA2P1, FIGNL2, POLH, LCORL, LRPPRC, CAPZA1, ZNF221, RP1-34B20.21,
ZNF134, AC006486.9, ZNF417, TAF2, GPATCH3, MATN1, POLR3B, ATP5PB, PPIL4, PPP1CA, GPHN, POLR1E, PRPF40A, RBM14-RBM4, MSH2, FBXO21, H4C16, IFT80, ZNRF2P3, LMAN2L, SLC7A5P1, EXOC2, ACAD9, MTF2, ZNF654,
ZW10, CTNNBL1, XRCC5, SPMAP2L, ZZZ3, ZNF280C, CLNS1A, ZNF594, VPS45, SMARCAD1, TOE1, OBI1, TFB2M, SSR2, ZNF625-ZNF20, ZNF410, RP11-77K12.1, STAG1, NUP35, ZNF14, H2AC25, PRSS35, ZNF816, BRME1, TMEM217,
H2AC11, RNF216, ARB2A, UNCX, SHQ1, RP11-277P12.6, WRN, HCG4P5, WRAP53, PSMD1, KLF2P3, EMG1, PEX19, CCR10, ZBTB35, GCFC2, HSF2, ANKRD39, RP11-977G19.10, ZNF140, ZC3HC1, COX6A1, RINT1, SRFBP1, SINHCAF,
ZNF671, PDSS1, DYNC1I2, PMS2P1, DRG1, KLHL28, TAF13, RAD51AP1, OR8B9P, ZNF543, ZSWIM3, ZNF132, RP11-96L14.8, SNRNP27, NAGS, RTEL1, HCG4P7, H2BC18, POLR2D, TROAP, PMF1-BGLAP, PCGF6, TRIM37, SRSF10, DTNBP1,
TPI1, PPAN, RCC1, TAF5, ZUP1, CNOT4, TBCC, POLR3C, AASDH, RPP38, CH17-270A2.2, TXNDC9, ULK4, FAM86HP, HENMT1, SLC16A1, SLC4A7, YIPF1, BTD, VSIG8, ZCCHC4, TEKT4P2, ZNF678, RP11-1021N1.1, PPIH,
CCDC138, ABHD10, ABCC11, AP000304.12, TDP1, CTD-2583A14.10, AC006538.4, ZNF443, RBBP4, OSGEPL1, RPN1, AC018712.2, ACTR5, PUM1, WDR47, SNAP47, ZNF709, ZNF879, ITFG2, KCNK15, USP45, P4HA1, KHDC4, GLUD1P3, RFC5
